# MZ2-MEL

Organism: Homo sapiens
Source: Harmonizome dataset COSMIC Cell Line Gene CNV Profiles
Set type: cell line
Association: gene-cell line associations by copy number variation of gene across cell lines
Measurement: copy number variation by microarray

Low copy number (12):
MPDZ, TYRP1, LURAP1L, NFIB, IZUMO3, FFAR3, ELAVL2, IFNA13, IFNA2, IFNA8, IFNA1, IFNE
